# interleukin-18 receptor activity

Organism: Homo sapiens
Source: Gene Ontology annotations
Aspect: molecular function
Evidence codes: IBA biological aspect of ancestor; IDA direct assay; IEA electronic annotation; NAS non-traceable author statement

Combining with interleukin-18 and transmitting the signal from one side of the membrane to the other to initiate a change in cell activity.

Genes annotated directly (2):
- IL18R1 (interleukin 18 receptor 1): enables, IDA PMID:25500532; IDA PMID:37993714; IBA; IEA
- IL18RAP (interleukin 18 receptor accessory protein): enables, IDA PMID:25500532; IBA

Complexes and other annotated entities (1):
- Interleukin-18 receptor-ligand complex: enables, NAS PMID:25500532

Identifier: GO:0042008
Synonyms: IL-18 receptor activity; IL-18R
Parent terms: is a cytokine receptor activity
